Organism: Drosophila melanogaster
Source: Gene Ontology annotations
Aspect: molecular function
Evidence codes: IBA biological aspect of ancestor

Genes annotated directly (2):
- smid (smallminded): enables, IBA
- CG6769 (uncharacterized protein): enables, IBA

GO term: preribosome binding
Binding to a preribosome.
Identifier: GO:1990275
Parent terms: is a ribonucleoprotein complex binding
